positive regulation of muscle cell apoptotic process
Mus musculus, Gene Ontology annotations

Any process that increases the rate or frequency of muscle cell apoptotic process, a form of programmed cell death induced by external or internal signals that trigger the activity of proteolytic caspases whose actions dismantle a muscle cell and result in its death.

Identifier: GO:0010661
Parent terms: is a regulation of muscle cell apoptotic process; is a positive regulation of apoptotic process
Regulates: positively regulates muscle cell apoptotic process
Child terms with annotated genes: positive regulation of striated muscle cell apoptotic process (31); positive regulation of smooth muscle cell apoptotic process (17)
Aspect: biological process
Evidence codes: ISO sequence orthology

Genes annotated directly (1):
- Grk2 (G protein-coupled receptor kinase 2): involved in, ISO

Further genes annotated to more specific terms (47):
- Pparg (peroxisome proliferator activated receptor gamma)
- Bnip3 (BCL2/adenovirus E1B interacting protein 3)
- Fbxo32 (F-box protein 32)
- Grp (gastrin releasing peptide)
- Cxcr2 (C-X-C motif chemokine receptor 2)
- Ptpn1 (protein tyrosine phosphatase, non-receptor type 1)
- Camk2d (calcium/calmodulin-dependent protein kinase II, delta)
- Sod2 (superoxide dismutase 2, mitochondrial)
- Mapk8 (mitogen-activated protein kinase 8)
- Map3k5 (mitogen-activated protein kinase kinase kinase 5)
- Capn1 (calpain 1)
- Smad4 (SMAD family member 4)
- Zfas1 (zinc finger, NFX1-type containing 1, antisense RNA 1)
- Fndc1 (fibronectin type III domain containing 1)
- Cdkn2a (cyclin dependent kinase inhibitor 2A)
- Bag1 (BCL2-associated athanogene 1)
- Il12b (interleukin 12b)
- Casp12 (caspase 12)
- Ifng (interferon gamma)
- Tlr2 (toll-like receptor 2)
- Atf4 (activating transcription factor 4)
- Adrb2 (adrenergic receptor, beta 2)
- Stk4 (serine/threonine kinase 4)
- Rbm10 (RNA binding motif protein 10)
- Tigar (Trp53 induced glycolysis regulatory phosphatase)
- Stub1 (STIP1 homology and U-Box containing protein 1)
- Gata6 (GATA binding protein 6)
- Mff (mitochondrial fission factor)
- Mfn2 (mitofusin 2)
- Trem1 (triggering receptor expressed on myeloid cells 1)
- Igfbp3 (insulin-like growth factor binding protein 3)
- Pou4f2 (POU domain, class 4, transcription factor 2)
- Il12a (interleukin 12a)
- Atp2a2 (ATPase, Ca++ transporting, cardiac muscle, slow twitch 2)
- Trp53 (transformation related protein 53)
- Pdcd4 (programmed cell death 4)
- Ltk (leukocyte tyrosine kinase)
- Adcy10 (adenylate cyclase 10)
- Camk2a (calcium/calmodulin-dependent protein kinase II alpha)
- Eif5a (eukaryotic translation initiation factor 5A)
- Capn2 (calpain 2)
- Pten (phosphatase and tensin homolog)
- Hmgcr (3-hydroxy-3-methylglutaryl-Coenzyme A reductase)
- E2f3 (E2F transcription factor 3)
- Adrb1 (adrenergic receptor, beta 1)
- Agt (angiotensinogen)
- Foxo1 (forkhead box O1)
